Set: NCI-H226
Species: Homo sapiens
Database: Enrichr library DepMap WG CRISPR Screens Sanger CellLines 2019
Set type: genes whose CRISPR knockout reduces the fitness of a cancer cell line
Resource: https://depmap.org/

Genes (167):
SCAF1 USP7 TMSB15A SLC25A5 TRAPPC13 ANKMY2 PEX13 EAF1 WAC APIP MMGT1 SKP2 SGCD ISY1-RAB43 BAZ1B LCE3D MBTPS1 HAPSTR1 MIXL1 KLF16 PPP2CA TFDP1 MIS18BP1 SLC25A41 RCOR1
CDK2 TBC1D10B SLC4A7 CA5A HSF2 NOLC1 CYB5R4 DDX55 UEVLD COX19 GABPB1 RIC1 NUP58 GOT2 ITGB5 ZNF431 ZNF320 NOP9 PAIP1 RAB7A POLR1E ARL1 ZNF175 NSMCE4A MED29
BARD1 ZDHHC18 RNF212B HMGB3 ARPC3 TM2D2 SUGT1 CTDNEP1 IFNA4 SREBF1 BRD8 PHGR1 CCDC9 PCNP SLC25A40 YAP1 MDM2 PIGY WDR48 REV3L MBTPS2 HIGD1A ATF4 SURF6 CEP192
OLA1 RALBP1 TMEM41A COX20 DEFB106B ATG9A TAF4B FGFR1 DAZL RNF4 RAD18 CEPT1 EMC7 GTF2IRD2B UBAP2L KRTAP5-7 EFHD2 DEFB129 AHCYL1 PPP2R3C USP1 EMC2 ATP5MJ IQCB1 UQCR11
CTAGE9 ADAR YPEL5 HUWE1 RPS19BP1 CARM1 LTF RB1CC1 SNAP23 HDGFL2 UBIAD1 CCNL1 SPANXN2 NSMCE3 DEFB103A TSC2 CHD2 CMTR1 ATG13 RGS13 KLHL41 PDAP1 CIMIP1 MAGED4B ALDH9A1
SUCLA2 ZNF593 MIX23 ESCO2 RBM7 PAICS POTEG WDR46 PTBP1 MAPK1IP1L VPS41 UGT1A5 VPS16 SVBP KRTAP19-6 NCKAP5L NSMCE2 AP3S1 ADH5 MED26 SEC16A BNIP3 FECH DEFB4A KIF20A
ACSL4 SCAP PCMTD1 METAP1 MPHOSPH6 TIMM23 FRG2C KANSL1 BTBD7 VPS37A PLA2G10 BZW1 RFC1 KRTAP9-2 MYSM1 C19orf53 ITGAV
